Organism: Xenopus laevis
Source: Gene Ontology annotations
Aspect: biological process
Evidence codes: IDA direct assay; IEA electronic annotation; ISS sequence or structural similarity

Genes annotated directly (2):
- dazl.L (deleted in azoospermia-like L homeolog): acts upstream of or within, IDA PMID:16001084; ISS
- dhx29.L (DEAH-box helicase 29 L homeolog): acts upstream of or within, IEA

GO term: positive regulation of translational initiation
Any process that activates or increases the frequency, rate or extent of translational initiation.
Identifier: GO:0045948
Synonyms: up regulation of translational initiation; up-regulation of translational initiation; upregulation of translational initiation
Parent terms: is a regulation of translational initiation; is a positive regulation of translation
Regulates: positively regulates translational initiation
